Organism: Homo sapiens
Source: SynGO

Annotated genes (2):
- RAB35 (RAB35, member RAS oncogene family): PMID 21458671 (intacttissue, em, confocal, knockout, overexpression)
- TBC1D24 (TBC1 domain family member 24): PMID 21458671 (intacttissue, confocal, knockout)

Synaptic term: synaptic vesicle endosomal processing
GO term: GO:0099532
